Sodium 4-aminosalicylate
Homo sapiens, DSigDB

Evidence: approved drug, PubChem bioassay activity

Targets (1):
- CHRM4 (cholinergic receptor muscarinic 4)
